# SPG11

Organism: Homo sapiens
Source: miEAA, NPInter mature

microRNAs (8):
hsa-miR-4262, hsa-miR-181b-3p, hsa-miR-136-3p, hsa-miR-520f-3p, hsa-miR-221-3p, hsa-miR-200b-5p, hsa-miR-374a-3p, hsa-miR-374b-3p
